MYBBP1A
Homo sapiens, Enrichr library huMAP

Set type: proteins that physically interact with the named protein or belong to its complex
Resource: http://proteincomplexes.org/

Genes (16):
- DHX30 (DExH-box helicase 30)
- DKC1 (dyskerin pseudouridine synthase 1)
- FYTTD1 (forty-two-three domain containing 1)
- IMP4 (IMP U3 small nucleolar ribonucleoprotein 4)
- LARP7 (La ribonucleoprotein 7, transcriptional regulator)
- LYAR (Ly1 antibody reactive)
- MPHOSPH10 (M-phase phosphoprotein 10)
- NOP56 (NOP56 ribonucleoprotein)
- PES1 (pescadillo ribosomal biogenesis factor 1)
- RIOX2 (ribosomal oxygenase 2)
- RPF2 (ribosome production factor 2 homolog)
- RPS17 (ribosomal protein S17)
- RPS5 (ribosomal protein S5)
- STAU2 (staufen double-stranded RNA binding protein 2)
- TENT4B (terminal nucleotidyltransferase 4B)
- ZCCHC9 (zinc finger CCHC-type containing 9)
